TYW3 (Saccharomyces cerevisiae): relations recorded in curated interaction databases

TYW3 interacts with NAB2 (BioGRID) [PMID 19840948]; RAD1 (IntAct) [PMID 10688190].